Disease: spermatogenic failure 51
Species: Drosophila melanogaster
Database: Alliance of Genome Resources disease annotations
Description: A spermatogenic failure characterized by severe asthenoteratozoospermia with multiple morphologic abnormalities of the flagella resulting in reduced to absent motility that has material basis in homozygous or compound heterozygous mutation in the CFAP91 gene on chromosome 3q13.33.
Identifier: DOID:0112273
Synonyms: CFAP91-related condition; SPGF51
Parent terms: is a autosomal recessive disease; is a spermatogenic failure
Evidence codes: IEA electronic annotation

Associated genes (3):
- CG15145 (uncharacterized protein): implicated via orthology, IEA based on CFAP91 (Hsa)
- CG15143 (uncharacterized protein): implicated via orthology, IEA based on CFAP91 (Hsa)
- CG15144 (uncharacterized protein): implicated via orthology, IEA based on CFAP91 (Hsa)
